Set: zhx1
Species: Homo sapiens
Database: Harmonizome dataset GeneRIF Biological Term Annotations
Description: zinc fingers and homeoboxes 1. The members of the zinc fingers and homeoboxes gene family are nuclear homodimeric transcriptional repressors that interact with the A subunit of nuclear factor-Y (NF-YA) and contain two C2H2-type zinc fingers and five homeobox DNA-binding domains. This gene encodes member 1 of this gene family. In addition to forming homodimers, this protein heterodimerizes with members 2 and 3 of the zinc fingers and homeoboxes family. Alternative splicing results in multiple transcript variants. Read-through transcription also exists between this gene and the downstream chromosome 8 open reading frame 76 (C8orf76) gene. [provided by RefSeq, Feb 2011] (NCBI Entrez Gene Database, 11244)
Set type: biological term
Association: gene-biological term associations from literature-supported statements describing functions of genes
Measurement: association by literature curation

Genes (5):
- UBE2I (ubiquitin conjugating enzyme E2 I)
- ZHX3 (zinc fingers and homeoboxes 3)
- MIR199A1 (microRNA 199a-1)
- MIR199A2 (microRNA 199a-2)
- ZHX1 (zinc fingers and homeoboxes 1)
